Gene set: HAUS4
Species: Homo sapiens
Database: Harmonizome dataset Pathway Commons Protein-Protein Interactions
Description: HAUS augmin-like complex, subunit 4. This gene encodes a subunit of the centrosome complex termed the human augmin complex. The encoded protein localizes to the spindle microtubules and may play a role in mitotic spindle assembly and maintenance of centrosome integrity during cell division. Alternate splicing results in multiple transcript variants. A pseudogene of this gene is found on chromosome 1. [provided by RefSeq, Oct 2009] (NCBI Entrez Gene Database, 54930)
Link: http://www.ncbi.nlm.nih.gov/gene/54930
Set type: interacting protein
Association: protein-protein associations from low-throughput or high-throughput protein-protein interaction data
Measurement: association by data aggregation

Genes (40):
- AICDA (activation induced cytidine deaminase)
- ALDH18A1 (aldehyde dehydrogenase 18 family member A1)
- BEGAIN (brain enriched guanylate kinase associated)
- BSG (basigin (Ok blood group))
- CYC1 (cytochrome c1)
- GCN1 (GCN1 activator of EIF2AK4)
- GNAI1 (G protein subunit alpha i1)
- GNAI2 (G protein subunit alpha i2)
- GNAI3 (G protein subunit alpha i3)
- GNAL (G protein subunit alpha L)
- GNAO1 (G protein subunit alpha o1)
- GNAS (GNAS complex locus)
- GNAT1 (G protein subunit alpha transducin 1)
- GNAT2 (G protein subunit alpha transducin 2)
- GNAT3 (G protein subunit alpha transducin 3)
- GNB1 (G protein subunit beta 1)
- GNB2 (G protein subunit beta 2)
- GNB4 (G protein subunit beta 4)
- HAUS1 (HAUS augmin like complex subunit 1)
- HAUS2 (HAUS augmin like complex subunit 2)
- HAUS3 (HAUS augmin like complex subunit 3)
- HAUS5 (HAUS augmin like complex subunit 5)
- HAUS6 (HAUS augmin like complex subunit 6)
- HAUS7 (HAUS augmin like complex subunit 7)
- HAUS8 (HAUS augmin like complex subunit 8)
- LRRFIP2 (LRR binding FLII interacting protein 2)
- NEDD1 (NEDD1 gamma-tubulin ring complex targeting factor)
- PCM1 (pericentriolar material 1)
- PLK1 (polo like kinase 1)
- PTMS (parathymosin)
- RBM7 (RNA binding motif protein 7)
- RCN1 (reticulocalbin 1)
- SSBP1 (single stranded DNA binding protein 1)
- TACC2 (transforming acidic coiled-coil containing protein 2)
- TPM1 (tropomyosin 1)
- TRIM28 (tripartite motif containing 28)
- TUBG1 (tubulin gamma 1)
- TUBG2 (tubulin gamma 2)
- UBC (ubiquitin C)
- YBX3 (Y-box binding protein 3)
